Cell type: B cell, Thyroid, Papillary Thyroid Carcinoma
Species: Homo sapiens
Database: CellMarker 2.0
Cell Ontology: CL:0000236
Papers: Single-cell transcriptomic analysis of the tumor ecosystems underlying initiation and progression of papillary thyroid carcinoma. Nature communications 2021 (PMID 34663816)
Tissue: Thyroid
Condition: Papillary Thyroid Carcinoma

Marker genes (5):
- CD74 (CD74 molecule): experiment (PMID 34663816)
- CD79A (CD79a molecule): experiment (PMID 34663816)
- CD79B (CD79b molecule): experiment (PMID 34663816)
- IGKC (immunoglobulin kappa constant): experiment (PMID 34663816)
- MS4A1 (membrane spanning 4-domains A1): experiment (PMID 34663816)
